# binding of sperm to zona pellucida

Organism: Rattus norvegicus
Source: Gene Ontology annotations
Aspect: biological process
Evidence codes: IBA biological aspect of ancestor; IEA electronic annotation; IMP mutant phenotype; ISO sequence orthology; ISS sequence or structural similarity

The process in which the sperm binds to the zona pellucida glycoprotein layer of the egg. The process begins with the attachment of the sperm plasma membrane to the zona pellucida and includes attachment of the acrosome inner membrane to the zona pellucida after the acrosomal reaction takes place.

Genes annotated directly (16):
- Zpbp (zona pellucida binding protein): acts upstream of or within, ISO | involved in, IEA; IBA
- Spaca4 (sperm acrosome associated 4): involved in, IEA; ISO
- Fetub (fetuin B): involved in, ISS; IBA; ISO
- Zp3 (zona pellucida glycoprotein 3): acts upstream of or within, ISO | involved in, ISS; IBA; ISO
- Pcsk4 (proprotein convertase subtilisin/kexin type 4): acts upstream of or within, ISO | involved in, ISS
- Zpbp2 (zona pellucida binding protein 2): acts upstream of or within, ISO | involved in, IEA; IBA
- Izumo1 (izumo sperm-oocyte fusion 1): involved in, IMP PMID:35096839; IBA
- C4bpa (complement component 4 binding protein, alpha): acts upstream of or within, ISO | involved in, ISO
- Spa17 (sperm autoantigenic protein 17): involved in, IEA
- Zp2 (zona pellucida glycoprotein 2): acts upstream of or within, ISO | involved in, IBA; ISO; ISS PMID:22472438
- Ubap2l (ubiquitin associated protein 2-like): involved in, IEA; ISO
- Zp3r (zona pellucida 3 receptor): involved in, IMP PMID:12737520; IEA
- Cct7 (chaperonin containing TCP1 subunit 7): acts upstream of or within, ISO | involved in, IEA
- Tex101 (testis expressed 101): involved in, ISS; IBA; ISO
- Cct2 (chaperonin containing TCP1 subunit 2): acts upstream of or within, ISO | involved in, IEA
- Adam1a (ADAM metallopeptidase domain 1a): acts upstream of or within, ISO | involved in, IBA

Genes annotated directly: acts upstream of or within, ISO (25):
- Acr (acrosin)
- Adam3 (ADAM metallopeptidase domain 3A)
- Arsa (arylsulfatase A)
- Atp8b3 (ATPase phospholipid transporting 8B3)
- B4galt1 (beta-1,4-galactosyltransferase 1)
- Cct3 (chaperonin containing TCP1 subunit 3)
- Cct4 (chaperonin containing TCP1 subunit 4)
- Cct5 (chaperonin containing TCP1 subunit 5)
- Cct6a (chaperonin containing TCP1 subunit 6A)
- Cct8 (chaperonin containing TCP1 subunit 8)
- Clgn (calmegin)
- Garin3 (golgi associated RAB2 interactor family member 3)
- Glipr1l1 (GLIPR1 like 1)
- H1f6 (H1.6 linker histone, cluster member)
- Hspa1a (heat shock protein family A (Hsp70) member 1A)
- Hspa1b (heat shock protein family A (Hsp70) member 1B)
- Hspa1l (heat shock protein family A (Hsp70) member 1 like)
- Ly6k (lymphocyte antigen 6 family member K)
- Lypd4 (Ly6/Plaur domain containing 4)
- Prss37 (serine protease 37)
- Smcp (sperm mitochondria-associated cysteine-rich protein)
- Tcp1 (t-complex 1)
- Tmprss12 (transmembrane serine protease 12)
- Tnp2 (transition protein 2)
- Zan (zonadhesin)

Genes annotated directly: involved in, ISO (4):
Aldoa, Fer1l5, Prss55, Vdac2

Genes annotated directly: involved in, IBA (6):
Adam1b Zp1 Adam2 Zp4 Adam5 Adam32

Identifier: GO:0007339
Parent terms: is a sperm-egg recognition
